# pias1

Organism: Homo sapiens
Source: Harmonizome dataset GeneRIF Biological Term Annotations
Set type: biological term
Association: gene-biological term associations from literature-supported statements describing functions of genes
Measurement: association by literature curation

protein inhibitor of activated STAT, 1. This gene encodes a member of the mammalian PIAS [protein inhibitor of activated STAT-1 (signal transducer and activator of transcription-1)] family. This member contains a putative zinc-binding motif and a highly acidic region. It inhibits STAT1-mediated gene activation and the DNA binding activity, binds to Gu protein/RNA helicase II/DEAD box polypeptide 21, and interacts with androgen receptor (AR). It functions in testis as a nuclear receptor transcriptional coregulator and may have a role in AR initiation and maintenance of spermatogenesis. [provided by RefSeq, Jul 2008] (NCBI Entrez Gene Database, 8554)

Genes (35):
STAT1, ZNF133, SMAD4, PIAS1, GATA4, AIRE, GADD45A, SMAD2, NR5A1, MAPKAPK2, SATB1, KLF5, SUMO1, NOS2, MYB, DNM1, TP53, TP73, KHDRBS1, MAF, FOXL2, NCOA3, ZMYND11, UBE2I, SOCS3,
MSX1, PML, DAXX, CYP11B2, CASP8AP2, HES1, NR3C2, IRF3, GRM8, MDM2
